Phenotype: enlarged lens
Species: Mus musculus
Database: Mouse Genome Informatics, Mammalian Phenotype annotations of single-gene genotypes
Description: increased size of the transparent structure of the eye responsible for focusing light rays
Identifier: MP:0001305
Synonyms: increased lens size
Parent terms: is a abnormal lens morphology

Genes whose perturbation gives this phenotype (2):
- gp (gaping lids): gp/gp
- ec: ec/ec PMID:13969965
